Organism: Homo sapiens
Source: Harmonizome dataset Pathway Commons Protein-Protein Interactions
Set type: interacting protein
Association: protein-protein associations from low-throughput or high-throughput protein-protein interaction data
Measurement: association by data aggregation

Genes (34):
- DOCK6 (dedicator of cytokinesis 6)
- CORO1C (coronin 1C)
- BASP1 (brain abundant membrane attached signal protein 1)
- STK3 (serine/threonine kinase 3)
- LRCH1 (leucine rich repeats and calponin homology domain containing 1)
- ANKRD28 (ankyrin repeat domain 28)
- MOB1B (MOB kinase activator 1B)
- PPP6R1 (protein phosphatase 6 regulatory subunit 1)
- KDM1A (lysine demethylase 1A)
- MOB1A (MOB kinase activator 1A)
- TPM1 (tropomyosin 1)
- PPP6R2 (protein phosphatase 6 regulatory subunit 2)
- DOCK8 (dedicator of cytokinesis 8)
- DBN1 (drebrin 1)
- LRCH2 (leucine rich repeats and calponin homology domain containing 2)
- STK4 (serine/threonine kinase 4)
- LATS2 (large tumor suppressor kinase 2)
- CALD1 (caldesmon 1)
- PPP6R3 (protein phosphatase 6 regulatory subunit 3)
- LIMA1 (LIM domain and actin binding 1)
- SUGT1 (SGT1 assembly cochaperone of MIS12 kinetochore complex)
- LATS1 (large tumor suppressor kinase 1)
- LRCH3 (leucine rich repeats and calponin homology domain containing 3)
- YWHAH (tyrosine 3-monooxygenase/tryptophan 5-monooxygenase activation protein eta)
- RASSF2 (Ras association domain family member 2)
- ELAVL1 (ELAV like RNA binding protein 1)
- PPP6C (protein phosphatase 6 catalytic subunit)
- RSU1 (Ras suppressor protein 1)
- DOCK7 (dedicator of cytokinesis 7)
- UBC (ubiquitin C)
- SNRPD2 (small nuclear ribonucleoprotein D2 polypeptide)
- SAV1 (salvador family WW domain containing protein 1)
- ACTA1 (actin alpha 1, skeletal muscle)
- THOC2 (THO complex subunit 2)

Gene list: CRLF3
cytokine receptor-like factor 3. This gene encodes a cytokine receptor-like factor that may negatively regulate cell cycle progression at the G0/G1 phase. Studies of the related rat protein suggest that it may regulate neuronal morphology and synaptic vesicle biogenesis. This gene is one of several genes located in the neurofibromatosis type I tumor suppressor region on the q arm of chromosome 17, a region that is subject to microdeletions, duplications, chromosomal breaks and rearrangements. Alternative splicing of this gene results in multiple transcript variants. Related pseudogenes have been identified on chromosomes 2 and 5. [provided by RefSeq, Aug 2012] (NCBI Entrez Gene Database, 51379)
Link: http://www.ncbi.nlm.nih.gov/gene/51379
